# positive regulation of macrophage apoptotic process

Organism: Macaca mulatta
Source: Gene Ontology annotations
Aspect: biological process
Evidence codes: IEA electronic annotation

Any process that activates or increases the frequency, rate or extent of macrophage apoptotic process.

Genes annotated directly (1):
- SIRT1 (sirtuin 1): involved in, IEA

Identifier: GO:2000111
Parent terms: is a positive regulation of myeloid cell apoptotic process; is a positive regulation of leukocyte apoptotic process; is a regulation of macrophage apoptotic process
Regulates: positively regulates macrophage apoptotic process
